cortisol metabolic process
Danio rerio, Gene Ontology annotations

The chemical reactions and pathways involving cortisol, the steroid hormone 11-beta-17,21-trihydroxypregn-4-ene-3,20-dione. Cortisol is synthesized from cholesterol in the adrenal gland and controls carbohydrate, fat and protein metabolism and has anti-inflammatory properties.

Identifier: GO:0034650
Synonyms: cortisol metabolism
Parent terms: is a glucocorticoid metabolic process; is a primary alcohol metabolic process; is a ketone metabolic process; is a olefinic compound metabolic process; is a tertiary alcohol metabolic process
Child terms with annotated genes: cortisol biosynthetic process (2)
Aspect: biological process
Evidence codes: IBA biological aspect of ancestor; IDA direct assay; IMP mutant phenotype

Genes annotated directly (3):
- cyp11a1.2 (cytochrome P450 family 11 subfamily A member 1, tandem duplicate 2): involved in, IBA
- cyp11c1 (cytochrome P450, family 11, subfamily C, polypeptide 1): acts upstream of or within, IMP PMID:24167225
- hsd11b2 (hydroxysteroid 11-beta dehydrogenase 2): acts upstream of or within, IDA PMID:23042946; IMP PMID:34830405

Further genes annotated to more specific terms (1):
- fdx1b (ferredoxin 1b)
